Gene set: P2Y receptors
Species: Homo sapiens
Database: Harmonizome dataset Reactome Pathways 2024
Link: https://reactome.org/PathwayBrowser/#/R-HSA-417957
Set type: pathway
Association: protein-pathway associations from curated pathways
Measurement: association by literature curation

Genes (12):
GPR17 LPAR4 LPAR6 P2RY1 P2RY10 P2RY11 P2RY12 P2RY13 P2RY14 P2RY2 P2RY4 P2RY6
